# axillary pouch

Organism: Drosophila melanogaster
Source: FlyBase phenotype annotations (phenotypic class, or the anatomical structure affected)

A pouch-shaped specialization of the integument located at the base of the ventral side of the wing hinge, adjacent to the pleural wing process.

Genes whose perturbation gives this phenotype (2):
- dsh (dishevelled): dsh<75> (somatic clone)
- sgg (shaggy): sgg<32> (somatic clone)

Identifier: FBbt:00004745
Parent terms: is a integumentary specialization; part of wing hinge
